Organism: Homo sapiens
Source: ChEA3 tissue library, brain
Content: genes co-expressed with the factor in samples of this tissue

Co-expressed genes (300):
PJA2, RTN4, NCKAP1, OXCT1, PDE4DIP, OGA, USP32P1, TTLL8, KIF5C, SERINC1, CLASP2, LSAMP, SEPHS2P1, EPS15, CACNB4, CAMSAP2, PRKAR1A, BMPR2, SMARCA2, RAB6A, DCLK1, NFAT5, NTRK3, PPM1A, USP24,
PDP1, GNAI2P2, ATXN1, TANC2, SGIP1, PREPL, CACNA2D1, ATP2B4, SPTAN1, SMG1, INPP4A, SORBS1, NBEA, UBR4, NR2C2, ARHGAP21, C11orf87, WDFY3, DDX17, RAPGEF2, FUT9, EIF4A2, KIF1B, GRIA2, LONRF2,
KCTD3, GPR158, TRIM2, PTPN4, DLG2, UBR3, DNAJC6, BTBD1, TAOK1, CPEB2, KCNB1, MYO5A, LANCL1, AKAP11, SYT11, HECTD4, ATP6V1C1, VPS13D, SEZ6L, ADGRB3, BRAF, ZYG11B, CDC50A, ITPRID2, ATP9A,
ARHGEF12, DOCK3, HERC1, DNM3, BLTP1, PRKACB, ST8SIA5, GPRASP1, LYST, USP32, TNIK, GRIK2, CPEB4, MAPK1, FEM1B, MADD, FRY, ASTN1, OGT, PSD3, DLG1, SH3BP5, ABI2, KIFAP3, UNC80,
SIPA1L1, INPP5F, KCNMA1, NRXN1, IL6ST, PPP3CB, TUBB8P1, NF1, RGPD6, SCN8A, FRRS1L, UNC13A, YWHAG, MAP2, LMBRD2, MBNL2, SPIRE1, ACSL3, ST8SIA3, CDC42BPA, SPRED1, ATP6V1A, ANK2, ARHGAP20, SF3B1,
NR3C1, TMX4, ATP2B1, TMOD2, PICALM, ZNF25, DLGAP1, MYO9A, CEP170, WDR47, SORL1, GABRA2, LRRTM2, SEPTIN7, SPTBN1, KIF3A, ZSWIM8, ARHGEF9, SECISBP2L, GLS, ITFG1, PNMA2, TMEM132B, PCLO, CSRNP2,
SYT13, ZMYND11, MRTFB, RALGAPB, SCN2A, NEGR1, NEBL, NDFIP1, NMNAT2, RUFY3, RLIM, ARNT2, GRIA1, ARFGEF3, STXBP5, CHL1, TRIM9, RP3-403A15.5, ARHGEF3, ATP2A2, DZIP3, AJAP1, AP3B2, CYLD, ADAM22,
SLC1A1, SHC3, RAPGEFL1, ATP8A2, PDE8B, GPD2, DOK6, EHBP1, OXR1, CSRNP3, RAP2A, PCDH10, ZDBF2, NECAP1, JMY, PPP2R2B, NRCAM, CACNA1E, GRIA3, NOL4, ABHD2, HCN1, RASGRF2, CCDC88A, RELCH,
SLC4A10, MYCBP2, AFF4, SLC25A12, BIRC6, CNTN1, MPRIP, SAMD12, GRM5, NR3C2, KPNA5, KCND3, RABGAP1L, AKT3, GNAQ, GTF2IP4, RB1CC1, MACF1, ARHGAP26, SCN1A, RASA1, VPS13C, PLPPR4, DYNC1H1, EXOC6B,
LRRC7, NR1D2, SEL1L, GUCY1A2, ZFYVE9, CLCN3, RIMBP2, GUCY1B1, UBE3A, PIP4K2B, ITPR1, CADM2, REPS2, ERICH3, NALCN, FMNL2, RGS7BP, DYNC1LI2, MAP3K5, DTNA, OPA1, PPFIA2, TOGARAM1, HIVEP2, TMEM167A,
OPTN, FAM168A, PPIP5K1, MCF2L2, PI4KA, CHIC1, DCAF6, FAM169A, SCG5, PIK3CA, GPR155, CDK17, YWHAZ, GRIN2B, EPB41L3, GABRB3, AMIGO1, SCARB2, PAFAH1B1, PRUNE2, KALRN, DDX6, ZDHHC23, PPP3R1, KCNA2,
CDKL5, CLCN4, ZNF365, ARHGEF7, HIPK3, FAM135B, FMN2, PPP1R12B, NSG2, DST, TNKS2, RNF11, KCNQ5, RALGAPA1, USP9X, DNAJB14, ANKRD12, DGKI, ZBTB38, CLTC, SCD5, STXBP5L, RANBP2, G3BP2, TSPOAP1

Transcription factor: FOXJ3 (forkhead box J3)
